# xylitol catabolic process

Organism: Macaca mulatta
Source: Gene Ontology annotations
Aspect: biological process
Evidence codes: IEA electronic annotation

The chemical reactions and pathways resulting in the breakdown of xylitol, a five-carbon sugar alcohol derived from xylose by reduction of the carbonyl group.

Genes annotated directly (1):
- SORD (sorbitol dehydrogenase): involved in, IEA

Identifier: GO:0051160
Synonyms: L-xylitol breakdown; L-xylitol catabolism; L-xylitol degradation
Parent terms: is a pentitol catabolic process; is a xylitol metabolic process
